Phenotype: resistance to chemicals: increased (manganese(2+))
Species: Saccharomyces cerevisiae S288C
Database: Saccharomyces Genome Database phenotype annotations
Parent terms: is a resistance to chemicals: increased

Genes whose perturbation gives this phenotype (3):
- HIP1 (histidine permease): unspecified, classical genetics PMID:9790586
- QDR2 (cation transporter): overexpression, classical genetics PMID:23106982
- MAM3 (Mam3p): null, classical genetics PMID:15498024
